PRIMARY TOOTH DEVELOPMENT (NUMBER OF TEETH)
Homo sapiens, Enrichr library GWAS Catalog 2025

Set type: genes mapped to variants associated with a trait
Resource: https://www.ebi.ac.uk/gwas

Genes (17):
- OPN1SW (opsin 1, short wave sensitive)
- ADK (adenosine kinase)
- EDA (ectodysplasin A)
- RAD51B (RAD51 paralog B)
- MSRB3 (methionine sulfoxide reductase B3)
- KCNJ16 (potassium inwardly rectifying channel subfamily J member 16)
- HMGA2 (high mobility group AT-hook 2)
- CACNB2 (calcium voltage-gated channel auxiliary subunit beta 2)
- AP3M1 (adaptor related protein complex 3 subunit mu 1)
- HOXB2 (homeobox B2)
- KCNJ2 (potassium inwardly rectifying channel subfamily J member 2)
- CALU (calumenin)
- HOXB1 (homeobox B1)
- DLEU7 (deleted in lymphocytic leukemia 7)
- VCL (vinculin)
- IGF2BP1 (insulin like growth factor 2 mRNA binding protein 1)
- AJUBA (ajuba LIM protein)
